leucyl-tRNA aminoacylation
Mus musculus, Gene Ontology annotations

The process of coupling leucine to leucyl-tRNA, catalyzed by leucyl-tRNA synthetase. The leucyl-tRNA synthetase is a class-I synthetase. The activated amino acid is transferred to the 2'-OH group of a leucine-accetping tRNA. The 2'-O-aminoacyl-tRNA will ultimately migrate to the 3' position via transesterification.

Identifier: GO:0006429
Parent terms: is a tRNA aminoacylation for protein translation
Aspect: biological process
Evidence codes: IBA biological aspect of ancestor; IDA direct assay; IEA electronic annotation; ISO sequence orthology

Genes annotated directly (2):
- Lars1 (leucyl-tRNA synthetase 1): involved in, IDA PMID:12060739; IEA; IBA; ISO
- Lars2 (leucyl-tRNA synthetase, mitochondrial): involved in, IEA; IBA; ISO
